Organism: Canis lupus familiaris
Source: Gene Ontology annotations
Aspect: biological process
Evidence codes: IEA electronic annotation

Genes annotated directly (1):
- GPC3 (glypican 3): involved in, IEA

GO term: mesenchymal cell proliferation involved in ureteric bud development
The multiplication or reproduction of cells, resulting in the expansion of a mesenchymal cell population of the ureteric bud, that contributes to ureteric bud development.
Identifier: GO:0072138
Parent terms: is a mesenchymal cell proliferation; is a cell proliferation involved in kidney development; part of ureteric bud development
